histone lysine demethylation
Homo sapiens, Harmonizome dataset GO Biological Process Annotations 2023

The modification of a histone by the removal of a methyl group from a lysine residue. (Gene Ontology, GO_0070076)

Link: http://amigo.geneontology.org/amigo/term/GO_0070076
Set type: biological process
Association: gene-biological process associations from curated gene annotations
Measurement: association by literature curation

Genes (8):
HR JMJD1C KDM3A KDM3B KDM4C KDM6A KDM6B UTY
